Organism: Homo sapiens
Source: Orphanet rare diseases and associated genes

Associated genes (4):
- GRM6 (glutamate metabotropic receptor 6): disease-causing germline mutation(s), PMID:17405131
- LRIT3 (leucine rich repeat, Ig-like and transmembrane domains 3): disease-causing germline mutation(s), PMID:23246293
- GPR179 (G protein-coupled receptor 179): disease-causing germline mutation(s), PMID:22325361 PMID:22325362
- TRPM1 (transient receptor potential cation channel subfamily M member 1): disease-causing germline mutation(s), PMID:19896109 PMID:19896113

Disease: Complete congenital stationary night blindness, Schubert-Bornschein type
Identifier: ORPHA:714079
Parent terms: is a Congenital stationary night blindness, Schubert-Bornschein type
